Gene set: terfenadine CTD 00007125
Species: Homo sapiens
Database: Enrichr library DSigDB
Set type: genes related to a drug: targets, kinase assay hits, perturbation signatures and literature links
Resource: http://tanlab.ucdenver.edu/DSigDB/DSigDBv1.0/

Genes (55):
TP53, IL6, TNFRSF10B, CD82, PTH, KCNQ1, CYP2J2, MTOR, MMP14, DRD1, UBE2N, ABCB11, AKT1, DRD3, NME1, TDP1, IL5, CDKN1A, TNF, CASP3, CASP6, GMNN, HIF1A, S1PR4, STK33,
CASP2, IL10, CYP3A5, CASP8, MAP1LC3A, MDM2, BAX, HTT, MAP4K2, EGFR, MDM4, CASP9, THPO, BCL2, MITF, CYP19A1, APAF1, ABCB1, CACNA1H, KCNE1, ADRB2, IL4, KCNH2, CDKN1B, RPS6,
IL13, CYP3A4, KCNA5, EPAS1, IL2
